# LASP1

Organism: Homo sapiens
Source: Harmonizome dataset Pathway Commons Protein-Protein Interactions
Set type: interacting protein
Association: protein-protein associations from low-throughput or high-throughput protein-protein interaction data
Measurement: association by data aggregation

LIM and SH3 protein 1. This gene encodes a member of a subfamily of LIM proteins, characterized by a LIM motif and a domain of Src homology region 3, and also a member of the nebulin family of actin-binding proteins. The encoded protein is a cAMP and cGMP dependent signaling protein and binds to the actin cytoskeleton at extensions of the cell membrane. The encoded protein has been linked to metastatic breast cancer, hematopoetic tumors such as B-cell lymphomas, and colorectal cancer. [provided by RefSeq, Oct 2012] (NCBI Entrez Gene Database, 3927)

Genes (642):
AARS1, ABCF1, ABL1, ACACA, ACD, ACLY, ACOT13, ACSL4, ACSS2, ACTA1, ACTA2, ACTB, ACTBL2, ACTC1, ACTG1, ACTN1, ACTN4, ACTR3, AFDN, AGR2, AHNAK, AIMP1, AIMP2, AKR1C1, ALDH1B1,
ALDOA, ALYREF, ANP32B, ANPEP, ANXA1, ANXA11, ANXA2, ANXA7, AP1B1, AP2A1, AP2A2, AP2B1, AP2M1, AP3D1, AP3S1, APEX1, APOBEC3C, ARCN1, ARF1, ARF6, ARFGEF2, ARHGAP1, ARHGDIB, ARHGEF1, ARL2,
ARPC3, ARPC4, ARRB1, ASAH1, ATP5F1A, ATP5F1B, ATP5F1C, ATP6V1A, ATP6V1B2, ATP6V1C1, ATP6V1E1, ATP6V1H, ATXN1, AXIN1, BABAM2, BAG2, BAG6, BMP2K, BPNT1, BROX, BZW1, BZW2, C11ORF48, C11orf58, C1QBP,
CACYBP, CAND1, CAP1, CAPG, CAPZA1, CAPZA2, CAPZB, CASP10, CASP3, CBS, CBX3, CCDC22, CCT2, CCT4, CCT5, CD46, CD81, CD9, CDK7, CELF2, CES2, CFL1, CHMP2A, CKAP5, CLIC2,
CLIC5, CLNS1A, CLTA, CLTB, CLTC, CLTCL1, CNN2, CNOT1, COASY, COG1, COG4, COG6, COMMD5, COMT, COPA, COPB1, COPB2, COPE, COPG1, COPG2, COPS2, COPS3, COPS4, COPS5, COPS6,
COPS7A, COPS7B, COPS8, COPZ1, CORO1B, CORO1C, CPNE1, CPSF6, CPSF7, CSE1L, CSK, CSNK2A1, CSNK2B, CUL2, CUL3, CUL4A, CYFIP1, DAB2, DAZAP2, DCTN2, DDX1, DDX18, DDX47, DDX6, DHX15,
DHX30, DIAPH1, DIMT1, DLD, DNAAF5, DNAJB1, DNM1, DNM1L, DNM2, DRG1, DSTN, DTYMK, DYNC1H1, ECPAS, EEF1B2, EEF2, EFHD2, EFTUD2, EHD1, EHD4, EIF2S3, EIF3B, EIF3F, EIF3K, EIF4A1,
EIF4H, EIF5, EIF5B, ELAVL1, ELMO1, EMG1, ENO1, EPB41, EPB41L2, EPN1, EPS15, ERLIN2, ESYT1, ESYT2, EXOC4, EZR, FAAP100, FANCB, FANCD2, FANCE, FANCI, FARSB, FASN, FAU, FCSK,
FDFT1, FEN1, FERMT3, FHL3, FIG4, FLNA, FLNB, FLNC, FLOT1, FLOT2, FN1, FNTA, FNTB, FSCN1, FUBP1, FUS, G6PD, GALE, GAPDH, GAR1, GART, GDI1, GDI2, GLMN, GLRX3,
GLUD1, GMPS, GNAI3, GNE, GPA33, GPN1, GSK3B, GSTK1, GSTO1, GTPBP4, H1-5, H2AC1, H2AZ2, H2BC11, H2BC12L, HADHA, HDAC1, HMGA1, HMGB1, HMGB2, HNRNPDL, HNRNPF, HNRNPH2, HNRNPK, HSPA1B,
HSPA5, HSPG2, HUWE1, IDI1, IFRD1, IGF2BP3, IGF2R, ILF3, ILK, IMPDH2, IPO4, IPO5, IQGAP1, IQGAP2, IQGAP3, ITGA4, ITGA5, ITGAV, ITGB1, KANK2, KARS1, KHDRBS1, KIDINS220, KIF5B, KLC1,
KLC4, KNTC1, KPNA2, KPNB1, KRT1, KRT10, KRT18, KRT2, KRT31, KRT5, LAP3, LCP1, LDHA, LDHB, LGALS1, LGALS4, LPP, LRBA, LRRC59, LSM12, LTN1, MACF1, MAP4, MAP7, MAPK1,
MAPK3, MAPK8, MAPRE1, MCM2, MCM3, MCM6, MDFI, MDH2, MDN1, MINPP1, MPP1, MROH1, MRPL13, MRPS23, MRPS28, MRPS34, MRPS6, MRTO4, MSN, MVB12A, MX1, MYH10, MYH11, MYH14, MYH9,
MYL12B, MYL4, MYL6, MYL6B, MYO1B, MYO1C, MYO1E, MYO1F, MYO6, NAA15, NACA, NADSYN1, NAP1L1, NAPA, NAPG, NARS1, NAT10, NCAPG, NCBP1, NCKAP1, NDUFA2, NDUFA5, NDUFA9, NDUFS3, NDUFV2,
NECAP2, NEDD4, NHP2, NOP58, NPM1, NTPCR, NUCLEOLIN, NUP155, NUP205, NUP210, OLA1, OSBP, OXSR1, PA2G4, PAFAH1B2, PAICS, PCBP1, PCNA, PDAP1, PDCD10, PDCD5, PDCD6, PDHB, PDIA3, PDIA6,
PDLIM5, PDXK, PELP1, PFKFB2, PFKL, PFKM, PFKP, PGAM5, PGK1, PHB1, PHGDH, PI4KA, PICALM, PIP4K2C, PKM, PLA2G4A, PLAA, PLCB3, PLCD3, PLEC, PLEK2, PLIN3, PLS1, PLSCR1, POLR1C,
POLR2C, POT1, PPIA, PPIB, PPID, PPL, PPP1CA, PPP2CA, PPP2R1A, PPP2R2A, PPP3CA, PPP5C, PRDX1, PRDX3, PRDX6, PRKACA, PRKAR2B, PRKCA, PRKCB, PRKDC, PRKG1, PRKG2, PRMT1, PRMT5, PRPF19,
PRPF4, PRPS2, PSMA2, PSMA5, PSMA6, PSMB1, PSMB2, PSMB3, PSMB5, PSMC6, PSMD11, PSMD13, PSMG1, PSMG2, PTER, PTGES3, PUF60, PYGB, QARS, QKI, RAB10, RAB11A, RAB11B, RAB15, RAB35,
RAB5B, RAB5C, RAB7A, RAC1, RAC2, RACK1, RAE1, RALY, RAN, RAP1B, RAP2B, RBBP4, RBM12, RCC1, RCC2, RDX, RIGI, RNH1, RPA1, RPA2, RPL10A, RPL12, RPL13A, RPL14, RPL15,
RPL21, RPL23A, RPL24, RPL27A, RPL28, RPL29, RPL31, RPL35, RPL36, RPL4, RPL5, RPL6, RPL7, RPL8, RPLP2, RPN1, RPS10, RPS15, RPS16, RPS23, RPS24, RPS25, RPS26, RPS7, RSU1,
RTCB, RTRAF, RUVBL2, SAR1A, SART3, SCP2, SCRIB, SEC22B, SEC23A, SEC23B, SEC24C, SEC31A, SEC61B, SELENBP1, SEPTIN2, SEPTIN7, SEPTIN9, SERBP1, SERPINB1, SERPINB6, SET, SETD3, SF1, SF3A3, SF3B1,
SGTA, SH3GL2, SIPA1, SLC25A1, SLC3A2, SMAP2, SMCHD1, SMG1, SNAP23, SND1, SNRNP70, SNRPA, SNRPB, SNRPD3, SNRPE, SNU13, SNX1, SNX2, SPTAN1, SPTBN1, SRI, SRP14, SRP68, SRP72, SRSF1,
SRSF3, SRSF9, SSB, SSBP1, ST13, ST13P4, STARD10, STAT1, STAT3, STIP1, STOM, STON2, STRN3, STX3, STX4, STXBP3, SUB1, SUMO2, SUPT16H, SUPT5H, SYNCRIP, TAGLN2, TALDO1, TARS1, TERF1,
TFAM, TFRC, TGM2, TINF2, TJP2, TK1, TKFC, TKT, TLN1, TMPO, TNPO1, TP53I3, TPM3, TPR, TPT1, TRAP1, TRIM28, TRIP13, TTC39B, TTC9C, TTLL12, TUBB4B, TUBB6, U2AF1, UBA1,
UBC, UBE2L3, UBE2M, UBE2N, UBE2O, UBQLN1, UBQLN2, UBXN1, UNC45A, USO1, USP15, USP39, VAC14, VAPA, VASP, VCL, VPS26A, VPS28, VPS35, VSNL1, WDR11, WNK1, XPO1, XPO4, XPO5,
XPO7, XPOT, XRCC5, XRCC6, YBX1, YES1, YTHDF2, YWHAB, YWHAE, YWHAG, YWHAH, YWHAQ, YWHAZ, ZDHHC17, ZW10, ZWILCH, ZYX

Link: http://www.ncbi.nlm.nih.gov/gene/3927
